Pdcs, Muscle
Homo sapiens, singleCellBase

Papers: Clonally Expanded T Cells Reveal Immunogenicity of Rhabdoid Tumors
Tissue: Muscle

Markers, PMID 31708437 (2):
- IRF7 (interferon regulatory factor 7)
- LILRA4 (leukocyte immunoglobulin like receptor A4)
